Organism: Homo sapiens
Source: Probes & Drugs

Targets (7):
- PLA2G10 (phospholipase A2 group X): inhibitor; biochemical pActivity 7.7
- PLA2G1B (phospholipase A2 group IB): inhibitor; biochemical pActivity 7.08
- PLA2G2A (phospholipase A2 group IIA): inhibitor; biochemical pActivity 7.4
- PLA2G2D (phospholipase A2 group IID): inhibitor; biochemical pActivity 8.15
- PLA2G2E (phospholipase A2 group IIE): inhibitor; biochemical pActivity 8.15
- PLA2G2F (phospholipase A2 group IIF): inhibitor; biochemical pActivity 7.3
- PLA2G5 (phospholipase A2 group V): inhibitor; biochemical pActivity 7.46

Compound: compound 12e [PMID: 18605714]
